GO term: amyloid-beta clearance by transcytosis
Species: Danio rerio
Database: Gene Ontology annotations
Description: The process in which amyloid-beta is removed from extracellular brain regions by cell surface receptor-mediated endocytosis, followed by transcytosis across the blood-brain barrier.
Identifier: GO:0150093
Parent terms: is a transcytosis; is a amyloid-beta clearance
Aspect: biological process
Evidence codes: IBA biological aspect of ancestor

Genes annotated directly (1):
- lrp1ab (low density lipoprotein receptor-related protein 1Ab): involved in, IBA
